Coeliac disease K11 COELIAC
Homo sapiens, Enrichr library UK Biobank GWAS v1

Set type: genes mapped to variants associated with a trait
Resource: https://www.ukbiobank.ac.uk/tag/gwas/

Genes (34):
ABCF1, AIF1, APOM, ATF6B, C6orf15, CARMIL1, COL11A2, EGFL8, FBH1, H2BC17, H2BC7, HLA-DQA1, HLA-DQB1, HLA-G, IP6K3, MICB, MUC22, OR14J1, POLR1H, POM121L2, PPARD, RIPOR2, RPP21, SCAND3, SCGN,
SNRPC, TNXB, TRIM27, UBD, UQCC2, ZNF184, ZNF322, ZSCAN31, ZSCAN9
